# HP_PHYSICAL_URTICARIA

Organism: Homo sapiens
Source: MSigDB 2026.2.Hs, Human Phenotype Ontology

Physical urticaria. Urticaria caused by physical agents, such as heat, cold, light, friction. [PMID:11702618]

Members (17):
- PLCG2 (phospholipase C gamma 2)
- SPINK5 (serine peptidase inhibitor Kazal type 5)
- SUPT16H (SPT16 homolog, facilitates chromatin remodeling subunit)
- MMEL1 (membrane metalloendopeptidase like 1)
- KIT (KIT proto-oncogene, receptor tyrosine kinase)
- IL12A (interleukin 12A)
- NLRP3 (NLR family pyrin domain containing 3)
- TNFSF15 (TNF superfamily member 15)
- CARMIL2 (capping protein regulator and myosin 1 linker 2)
- SERPING1 (serpin family G member 1)
- IRF5 (interferon regulatory factor 5)
- SPIB (Spi-B transcription factor)
- ADGRE2 (adhesion G protein-coupled receptor E2)
- TNPO3 (transportin 3)
- SLC27A4 (solute carrier family 27 member 4)
- IL12RB1 (interleukin 12 receptor subunit beta 1)
- POU2AF1 (POU class 2 homeobox associating factor 1)

Exact source: HP:0410134
